Organism: Danio rerio
Source: FishEnrichr library GO Biological Process 2018
Set type: genes annotated to a Gene Ontology biological process

Genes (20):
LOC100537407, naga, LOC100333524, b3galt10.1, b3galt1b, gla, si:ch73-195i19, neu4, st6galnac5b, st6galnac3, st6galnac4, neu3, slc3a1, man2c1, st6galnac6, neu1, st6galnac5a, b3galt2, b3galt1a, b3galt11

Set: oligosaccharide metabolic process (GO:0009311)
